Organism: Homo sapiens
Source: Enrichr library SILAC Phosphoproteomics
Set type: proteins whose phosphorylation changes after a perturbation
Resource: http://amp.pharm.mssm.edu/lib/keacommandline.jsp

Genes (561):
SEC16A RPLP1 SNTB2 NUCLEOLIN TFPT EDC3 RNF169 ATXN2 EIF3B RAD18 HNRNPA1 EIF2S2 CLASP1 AHNAK PPP4R2 RB1 DDI2 CDC6 GTF3C4 SMARCC2 CTTN NACA BUD13 CLASRP ACTA2
ANAPC2 RPTOR NCOR1 YLPM1 LRCH4 AFF4 CHAF1B ANAPC1 MYBBP1A USP7 SP4 EIF4EBP1 LIMA1 AEBP1 TJP1 FLNC CHAMP1 DBF4 PKP2 ADRM1 LARP1 WAPL MEN1 NELFE TP53
FBXO28 CTPS1 UBAP2L SPECC1L PALM2AKAP2 MARK2 MEPCE BACC1 SURF6 POLR1G LMO7 YAP1 SPTBN1 PRPF31 ADD1 UTP20 POU2F1 TAOK1 RUNX1T1 LRRFIP1 MGA RPRD2 TRIM24 RBMS2 AFDN
TFDP1 TFIP11 ZMYM3 EIF3G DDX51 VIRMA NUP153 BAZ1B PARN SFPQ FTSJ3 SETD2 BCLAF1 ADNP NUMA1 KPNA3 TCF20 PAK2 PPAN COIL PIK3C2A PWP1 TOE1 EIF3J MAP7
EP300 CHEK1 NOP14 MFAP1 RALY SETDB1 NUP88 SSBP3 MED30 TACC2 RPS17 AKAP11 USP36 IRF2BPL G3BP1 AKAP1 KPNA2 NUP133 ARID1A VIM SKA3 AKAP13 HNRNPA2B1 CCNYL1 DYNC1LI2
SLU7 MCRS1 CAAP1 ZMYND8 MCM2 CCNL2 FLNA FOXK2 TOP2A ZNF687 XRCC1 DPPA4 ARHGAP11A LMNA UBE2O AGFG1 PSMD2 KDM2B ESRP1 GIGYF2 C2CD5 PPP6R3 NCOA5 SNAPIN TK1
TASOR HNRNPD KYAT3 C11orf58 CDK11A CD2BP2 CDK12 MORC2 HCG2007354 CXADR WWP2 SIRT1 DSTN PSMA5 ZNF609 CWC25 NAP1L4 TRIM71 STMN1 PAXX TOPBP1 SSB IGF2BP1 NUP35 ILF3
IGF2BP2 EIF4A3 LOC144097 DCP1A ZNF638 RSRC2 CTDSPL2 TPR ATF7 SMARCA1 PIF1 FAM76B RB1CC1 COPA SOX2 NSUN5 NCAPD3 ZC3H4 CARHSP1 NUP107 HAUS6 TSLIG2 PLEC CD2AP ZMYM4
METTL3 PI4K2A CEP131 CDK13 LASP1 FUBP1 ARVCF UTF1 SUPT3H SSRP1 SCAF1 ZNF217 EP400 LZTS2 DDX21 PABPN1 PBRM1 TERF1 PYM1 JPT1 MYEF2 POLR2A NAP1L1 CHD4 CECR2
UBR4 PHF3 BMS1 PPRC1 EIF3C SAFB XRN2 FASN SUPT5H DHX29 MATR3 HDLBP SUMO1 MAP7D1 GFPT1 NPM1 PCBP1 DNTTIP2 NOVA1 RGPD6 RBM15 HNRPA3 MSI1 HDGF USP15
H1-5 ZNF644 NUFIP2 EIF4G2 NOL6 AFAP1 MYO5A NUP155 NUP98 MDN1 MED26 PAPLN RBM39 H1-10 TACC3 ZNF423 LARP4 RPLP2 RALBP1 WDR26 EPRS1 TJP2 DPF2 MARCKS ZC3HAV1
IRF2BP2 LAS1L TMPO TMF1 DPYSL3 ZYX L1TD1 GTF3C1 PALB2 CTNNB1 CENPF MKI67 HCFC1 DLG5 OSBPL11 BASP1 RRAS2 WDR43 MAD1L1 WDR33 CUL4B ATXN2L THRAP3 HSPB1 PHF8
VCL PUM2 HNRNPH3 DYNC1I2 RRP1B FSAF1 KRT18 PDCD4 SPECC1 TERF2IP USP10 BCL2L12 MPDZ FARP1 SALL2 SOX15 ACTB RAI14 UPF1 BICD2 ZF113 STAU2 NCBP3 STUB1 ZCCHC8
EIF4ENIF1 DOCK7 NES TRPT1 YBX3 KRT8 GTF2F1 NIFK SMAD2 RPL12 GTF3C3 NUP188 NHSL3 NSMCE3 PLEKHG3 HJURP SRRM2 POP1 KRR1 EIF5B MIEF1 CHD1 EMSY CSTF2T ZNF462
SIPA1L2 FYTTD1 ACIN1 NKAP NUP214 RBBP8 SDAD1 PRRC2C CDCA8 CALD1 ZNF106 PAK1 CTNND1 ABLIM1 SRSF6 PRKAR2B FNBP1L TRIM28 ZNF528 DDX47 MARCKSL1 LOC728849 YTHDC1 CPSF7 RBM5
TCEA1 CSNK1A1 PRDM14 NHERF1 EHMT2 JMJD1C U2AF2 NOP56P1 CHD7 BRWD1 ESF1 PELP1 TRERF1 RPRD1B ZC3HC1 ATXN7L3 RSF1 CPSF4 NRK SNRNP70 DYNC1LI1 CNOT12 HIRA DAXX TBC1D15
PDS5B JPT2 CIT SF1 JADE1 DBN1 LSM3 MRGBP PRP4K RANBP2 DNMT3B MAP1B TP53BP1 LIN28A CANX BRD3 SMARCD2 PHRF1 NCOR2 GMPS LIG3 PATL1 TXLNG BAZ2A SIN3A
EIF4G1 SCML2 CBFA2T2 CCDC9 DPYSL2 DSP SRSF10 SRCAP ATF2 FNBP4 RPL18 TSHZ3 BICRA DDX3X RSL1D1 GPS1 CFL1 KHDRBS1 POLR1D KMT2D TCOF1 MYH10 LUZP1 GTF2I SRSF11
ANLN CGN LRWD1 SRSF2 RBM7 DKC1 WTAP SIPA1L1 VRK3 PEX19 G3BP2 PCM1 OBI1 ZNF592 SRSF7 KIAA1802 PSIP1 BRD1 PPP4R3A KANK1 KIAA1958 HNRNPH1 RBM25 TRAFD1 NOL8
CENPT AHDC1 KAT7 SF3B1 KRI1 JADE3 SEC61B ZC3H18 TPX2 RBM15B CTTNBP2NL NIPBL CHCHD3 LMNB1 HUWE1 TOPORS NCAPH SRRM1 DGCR8 ZNF532 PSPC1 SAMD1 GOLGA4 ITSN1 ARFGAP1
PTMA DSG2 SUZ12 PRRC2A TRIP12 CDK1 WDR44 ZMYM2 NUP50 MYC CHAF1A SRSF1 RBM6 PLCH1 CLDN6 RTN4 MIOS SMN2 HNRNPK EZH2 TFAP4 WEE1 PTPN14 INCENP PDS5A
CCDC86 PEX1 H1-4 CCDC137 C2CD3 RBM10 MLL4 NOP2 ANKHD1-EIF4EBP3 ESS2 NFRKB CCDC6 C1orf226 BAG6 RPS3 CHD8 RBMX2 SVIL MLF2 TXLNA SF3B2 CCNL1 SRRT USP6NL LMNB2
RAVER1 PTTG1 ZC3H13 CLSPN CCNT2 NONO ESCO2 YEATS2 RBM14 MTA1 SON

Gene list: down 60min BMP4 vs ctrl hESC (Human) [19664995]
Study: PMID:19664995
